Organism: Mus musculus
Source: miEAA, miRWalk GO mature

microRNAs (25):
- mmu-miR-1a-3p
- mmu-mir-10a
- mmu-miR-133a-3p
- mmu-miR-7b-5p
- mmu-miR-135a-5p
- mmu-miR-29b-3p
- mmu-miR-541-5p
- mmu-miR-122-5p
- mmu-miR-15a-5p
- mmu-let-7b-5p
- mmu-miR-301b-3p
- mmu-miR-124-3p
- mmu-miR-16-5p
- mmu-miR-223-3p
- mmu-miR-10a-5p
- mmu-miR-425-5p
- mmu-miR-17-5p
- mmu-miR-297a-5p
- mmu-miR-206-3p
- mmu-miR-20a-5p
- mmu-miR-140-5p
- mmu-miR-2861
- mmu-miR-340-5p
- mmu-miR-9-5p
- mmu-miR-181a-5p

microRNA set: GO0043393 regulation of protein binding
